Organism: Homo sapiens
Source: ChEA3 tissue library, circulatory
Content: genes co-expressed with the factor in samples of this tissue

Co-expressed genes (300):
UGGT2, STXBP5, TRAPPC11, P4HA1, TRPC1, IFT70A, RPS6KC1, DYNC2H1, TP53BP1, YPEL4, AC090094.1, PANX1, DDR2, MSANTD4, PRICKLE2, SEC23A, RGPD8, GOPC, TRIM17, RPGRIP1L, BBS9, AL109923.1, FAT1, COL5A2, TRIM2,
RP11-170N16.2, CEP120, PIGCP1, ZNF25, SLC39A6, LMAN1, FAP, TBC1D23, SEL1L, ADAMTS6, RP11-81B10.2, AC026348.1, PSD3, HEATR5A, HLTF, FAM114A1, JRKL, ZNF841, APLF, CHD6, XPOT, SOCS6, PDGFRA, DSE, RP11-210N13.1,
BTAF1, MAP2K4, ARHGAP12, C10orf53, RYK, ZFP28, PRKG1, ADD3, ABCA1, VPS41, SETD7, ARHGAP21, ZNF132, ZNF343, STAM2, PTGFR, LPAR1, ZSCAN29, FRS2, NBAS, TRAK2, CLDN12, CCDC136, TNKS, TRIQK,
NSFP1, NR3C1, BIVM-ERCC5, RAB23, DPP4, MME, MAP3K7, FGF7, RNF170, SLC30A9, CDKL4, AP4E1, ANKIB1, GPC6, ADAM9, USO1, ZBTB41, TRIM23, VWA8, RAB3GAP1, DZIP1, IFT80, MAP4K3, PAM, COPB2,
ZNF616, SPIN3, HEPH, BBS7, ZFYVE9, LAMC1, SLC9A7, DARS1, URI1, TIGD2, ELMOD2, HLCS, TBC1D19, MFN1, FBN1, MAP9, LNPK, PAPPA2, MIA3, BLTP3B, ATMIN, MYH15, RP11-65B7.2, DCAF6, ASCC3,
ZBTB38, SCRN3, CDK14, LTN1, NPR3, SPAM1, RP11-296O14.2, PARG, PRKCI, IQUB, MANBA, CPD, LACC1, HSD11B1, PDZRN3, SLC30A5, ZNF594, TRPA1, ZSCAN20, ZDBF2, IFT74, FKBP9, CFAP44, USP9X, GJA1P1,
ITGAV, SLC9D1, NUDT12, DTWD1, COL6A3, SOCS5, SAR1A, UGGT1, MAN1A1, CA12, TAS2R31, SERINC1, PPFIA4, APOBEC4, FSBP, EDEM3, SCFD1, RP11-432B6.3, SNX25, UST, MORF4L1P7, USP40, GFPT1, IGIP, FKTN,
ZNF12, ANTXR2, IBTK, OLFML3, ATP7B, LCA5, DMXL1, GPR135, STEAP2, FRMD6, IARS1, SH3YL1, BLID, LMBRD2, TMEM117, ATP1B1P1, NEK7, ZNF805, PGM3, ZNF229, AC079781.5, MBOAT2, TOMM70, ZNF354B, TMEM263,
ATP2C1, ANKRA2, FER, ADAMTS3, ZNF221, ANKMY2, ZRANB1, PPP1R3C, SLC25A46, PRKAA1, TPST1, RP11-397J20.1, WDR5B, NOTCH2, ZNF354C, RASSF8, SIX4, IFT38, ATRN, PTPN13, DHX40, BEND6, DPRXP1, OSBPL8, NRSN1,
SLC4A7, AC006355.3, ZNF528, ASAH2B, GNE, TXNDC15, CATSPERT, COL3A1, DNAI3, PARD3, RNF20, BCAT1, GABRE, TRMT11, P4HA2, DGKI, CNST, YAP1, STAG1, EFR3A, THAP12P9, UPP2, APPL2, WDR41, FER1L6,
ZKSCAN8P1, ABCD3, DZIP3, RAB27B, PLOD2, RP11-263K4.1, FSTL1, TUSC3, FBXO38, ZNF112, OPA1, COG6, COL12A1, MYO1B, KRT8P46, SUCO, AGA, AC004945.1, MAN1A2, IFNWP19, TENT5A, HDLBP, TVP23B, CPS1, ACBD3,
SHC3, HPS3, TUT7, LRRC17, PCYOX1, NHS, IFNE, NECTIN3, FIP1L1, LGR4, RUFY3, AP3B1, UBXN8, ABCA9, MED23, ZMAT4, MSH3, ATP13A3, OR2C3, PYGO1, GBE1, ZNF322, BMS1P2, DDX50, UBR2

Transcription factor: ZSCAN23 (zinc finger and SCAN domain containing 23)
